Organism: Xenopus tropicalis
Source: Gene Ontology annotations
Aspect: biological process
Evidence codes: IBA biological aspect of ancestor

Genes annotated directly (1):
- mmut (methylmalonyl-CoA mutase): involved in, IBA

GO term: propionyl-CoA catabolic process
The chemical reactions and pathways resulting in the breakdown of propionyl-CoA.
Identifier: GO:1902859
Synonyms: propionyl-CoA breakdown; propionyl-CoA catabolism; propionyl-CoA degradation
Parent terms: is a fatty-acyl-CoA catabolic process; is a propionyl-CoA metabolic process
